Gene set: PMC11040904__F3
Species: Homo sapiens
Database: Harmonizome dataset PFOCR Pathway Figure Associations 2024
Description: Negative regulatory pathways of PD-L1 mediated by other posttranslational modifications (Pathway Figure Optical Character Recognition, )
Study: PMC11040904
Link: https://pfocr.wikipathways.org/figures/PMC11040904__F3.html
Set type: pathway
Association: protein-pathway associations extracted from figures in published literature
Measurement: association by literature curation

Genes (9):
APC, ING4, ISG15, MMP13, MMP7, MMP9, SETD7, UFL1, UFM1
